Disease: corpus callosum agenesis-abnormal genitalia syndrome
Species: Rattus norvegicus
Database: Alliance of Genome Resources disease annotations
Description: A syndrome characterized by agenesis of the corpus callosum, severe intellectual disability, seizures, and spasticity with males showing a severe phenotype and females showing a mild or non-affected phenotype that has material basis in mutation in ARX on chromosome Xp21.3.
Identifier: DOID:0112151
Synonyms: ACC-abnormal genitalia syndrome; ACC with abnormal genitalia; agenesis of corpus callosum with abnormal genitalia; corpus callosum agenesis with abnormal genitalia; microcephaly-corpus callosum agenesis-abnormal genitalia syndrome; Proud-Levine-Carpenter syndrome
Parent terms: is a X-linked monogenic disease; is a intellectual disability; is a syndrome; is a Urogenital Abnormalities; is a Agenesis of Corpus Callosum
Evidence codes: IEA electronic annotation

Associated genes (1):
- Arx (aristaless related homeobox): implicated via orthology, IEA based on ARX (Hsa)
